Organism: Homo sapiens
Source: Gene Ontology annotations
Aspect: biological process
Evidence codes: ISS sequence or structural similarity

Genes annotated directly (1):
- WT1 (WT1 transcription factor): involved in, ISS

GO term: negative regulation of metanephric glomerular mesangial cell proliferation
Any process that decreases the frequency, rate or extent of metanephric glomerular mesangial cell proliferation.
Identifier: GO:0072302
Parent terms: is a negative regulation of glomerular mesangial cell proliferation; is a regulation of metanephric glomerular mesangial cell proliferation
Regulates: negatively regulates metanephric glomerular mesangial cell proliferation involved in metanephros development
